manchette disassembly
Mus musculus, Gene Ontology annotations

The disaggregation of a manchette into its constituent components.

Identifier: GO:1905199
Parent terms: is a cellular component disassembly; part of spermatid development
Aspect: biological process
Evidence codes: IMP mutant phenotype

Genes annotated directly (2):
- Rsph6a (radial spoke head 6 homolog A (Chlamydomonas)): involved in, IMP PMID:30185526
- Cylc2 (cylicin, basic protein of sperm head cytoskeleton 2): involved in, IMP PMID:38013430
